leukoencephalopathy with vanishing white matter 2
Homo sapiens, GenCC gene-disease validity submissions

Identifier: MONDO:0957870

Genes (1):
- EIF2B2 (eukaryotic translation initiation factor 2B subunit beta): definitive (autosomal recessive, ClinGen) PMID:11704758 PMID:15136673; strong (autosomal recessive, PanelApp Australia) PMID:14566705 PMID:21484434
